Organism: Homo sapiens
Source: ChEA3 tissue library, lung
Content: genes co-expressed with the factor in samples of this tissue

Co-expressed genes (300):
TSLIG3C, TMEM266, ZNF426, ZNF382, MRPS17P1, ZNF234, TCF23, CHAF1B, ZNF557, ZNF714, ZNF8, NUBPL, ZNF667, PCDHGA6, CA5A, NANOG, ZNF527, ADGRD2, ZNF556, ZNF788P, ZNF506, SLC24A4, C5AR2, TYRO3, ANKRD30B,
C3orf70, SLC28A2, TRUB2, CTC-281F24.3, GOLGA8R, ABRAXAS1, ZNF844, ZNF765, MTO1, ZNF793, GPR137C, AP1M1, TRIM73, ZNF813, NMNAT1, ZNF681, RP11-307A17.2, GPALPP1, ZNF383, ZKSCAN3, ZNF562, ARHGAP22, DACT3, HEMK1, PDE12,
PGBD4, MCF2L2, SLC7A14, IRGQ, KIR3DX1, ACSM2B, ZNF500, IGHVII-30-43, KCNA7, NOX5, SLC4A8, ZNF674, NAV3, PKD1L2, KIF6, RAD51D, ZFP14, C2orf81, TSPAN10, ZNF85, OR7D2, ZNF665, EFCAB12, ZNF225, ZNF850,
LYRM7, DDX25, ATP1A4, SPRYD4, ZNF568, SLC1A6, PDE6A, OPRD1, RPL7L1, HINFP, FLRT2, ZNF785, PEX26, CCDC150, TSSC2, YIPF4, A1BG, FEM1A, ZNF264, NSUN4, ZNF891, CTD-2369P2.10, ZBTB8B, HAMP, NOS1,
GRIN2B, SFXN2, LIPG, WFDC1, ZNF200, TCEANC2, TAF8, MRPL42, VENTX, CHEK2, ST3GAL2, NIBAN3, ZNF726, CPSF2, ZNF814, XKR4, ZNF766, ZNF43, GJC1, CRYBB2P1, TBC1D32, CYB5R5, ACBD7, SLC51A, ZNF677,
SLC38A9, NPFFR1, TTC7B, OLA1P3, RP11-192H23.4, DUX4L26, RP11-169L17.3, ZNF519, EYS, SLC13A5, DMC1, AL354828.1, ZNF835, P3H1, ALG11, FERRY3, SLC35E3, RPS6KA5, GYG2P1, ZNF587, MGAT4C, LRRTM4, PLEKHD1, FRRS1L, HLA-L,
GTF2IP13, MED9, CCL28, FBXO48, CDH8, RP1-274L7.4, KIN, ICA1L, ZNF445, TTPAL, ZNF826P, SHC4, MRLN, KCNB1, C15orf40, ARL10, FGF13, ZNF549, KIAA2012, C4orf36, PLA2G4D, AC008072.1, DISP2, ST8SIA1, TBCK,
ZNF273, ZNF713, RPS6KL1, RP11-10O17.1, ZNF639, NKAP, GPR82, ANKLE1, ARSG, ZFPM2, RP1L1, STOML1, MROH7, NUGGC, ATP6V0A2, TMEM130, AGO3, ZNF320, PINLYP, SPIB, WTIP, PCDHA4, GABRG3, RP11-231P20.6, BBS5,
TTL, LINC02210, DBT, USP49, GFOD2, ZNF268, CTD-2245F17.3, TMEM120B, RGMA, MPPED2, DDX19A, PACRGL, LRRC57, ZNF738, ZNF419, MAPKAPK5, AC008565.1, WNK4, MYLK3, TRIM72, CCDC90B, PGM5P2, MMS22L, GREB1, ZNF19,
TMEM182, ZNF100, HERC2P8, HERC2P5, L2HGDH, DPY19L2P2, ANKS1B, ADCY2, GK5, PSPN, ZNF529, MIGA1, RASGRP3, PUS7L, SERPINA10, GABPB2, THOC5, GADL1, PCDHGA5, TPH2, KY, METTL21A, LCLAT1, KCNJ14, ZBTB3,
METTL6, UTS2B, MAGI2, SCART1, RP5-1000K24.2, RP11-308D16.2, ASB3, RP1-76C18.1, ACOT11, LPAL2, ZNF772, ZNF169, RP11-473P24.2, LRTM3, CT476828.20, ASPA, RP11-153M7.3, KIAA0586, INPP5B, FAM221A, SLC2A5, ZDHHC24, GSG1, SLC22A20P, YWHAQP5,
ZNF90P3, CATSPERG, SLC29A4, HSD17B2, C20orf144, SLCO1A2, REXO1L1P, CCDC122, KATNAL2, PRMT7, RDH16, ZNF493, PPIP5K2, RP11-74M13.4, EFCAB11, PPP5D1P, PCDH11Y, SLC27A5, KCNV1, CFAP20DC, MTRFR, SLC25A45, NEGR1, KLHL33, BCAS4

Transcription factor: ZNF329 (zinc finger protein 329)
